Organism: Schizosaccharomyces pombe
Source: PomBase single-locus phenotype annotations (part 2 of 3)

Genes whose perturbation gives this phenotype, continued:
- mrl1: mrl1delta (deletion, cell growth assay) PMID:37787768
- ptc2: ptc2delta (deletion, cell growth assay) PMID:37787768
- SPOM_SPBC685.08: SPBC685.08delta (deletion, cell growth assay) PMID:37787768
- yip5: yip5delta (deletion, cell growth assay) PMID:37787768
- rpl3202: rpl3202delta (deletion, cell growth assay) PMID:37787768
- ssn6: ssn6delta (deletion, cell growth assay) PMID:37787768
- sol1: sol1delta (deletion, cell growth assay) PMID:37787768
- dsc1: dsc1delta (deletion, cell growth assay) PMID:37787768
- SPOM_SPAC12G12.16C: SPAC12G12.16cdelta (deletion, cell growth assay) PMID:37787768
- sst6: sst6delta (deletion, cell growth assay) PMID:37787768
- SPOM_SPAC18G6.12C: SPAC18G6.12cdelta (deletion, cell growth assay) PMID:37787768
- twf1: twf1delta (deletion, cell growth assay) PMID:37787768
- pth2: pth2delta (deletion, cell growth assay) PMID:37787768
- icl1: icl1delta (deletion, cell growth assay) PMID:37787768
- ubp14: ubp14delta (deletion, cell growth assay) PMID:37787768
- tvp15: tvp15delta (deletion, cell growth assay) PMID:37787768
- SPOM_SPBC800.11 (inosine-uridine-preferring nucleoside hydrolase): SPBC800.11delta (deletion, cell growth assay) PMID:37787768
- osm1: osm1delta (deletion, cell growth assay) PMID:37787768
- dad3: dad3delta (deletion, cell growth assay) PMID:37787768
- SPOM_SPAP32A8.02: SPAP32A8.02delta (deletion, cell growth assay) PMID:37787768
- ies2: ies2delta (deletion, cell growth assay) PMID:37787768
- tim13 (TIM22 inner membrane protein import complex subunit Tim13): tim13delta (deletion, cell growth assay) PMID:37787768
- frp2: frp2delta (deletion, cell growth assay) PMID:37787768
- dbl2: dbl2delta (deletion, cell viability assay) PMID:34984977; dbl2delta (deletion, cell growth assay) PMID:37787768
- sfp1: sfp1delta (deletion, cell growth assay) PMID:37787768
- spf31: spf31delta (deletion, cell growth assay) PMID:37787768
- arp8: arp8delta (deletion, cell growth assay) PMID:37787768
- hrd302: hrd302delta (deletion, cell growth assay) PMID:37787768
- apm3: apm3delta (deletion, cell growth assay) PMID:37787768
- mug150: mug150delta (deletion, cell growth assay) PMID:37787768
- rgp1: rgp1delta (deletion, cell growth assay) PMID:37787768
- oca2 (serine/threonine protein kinase Oca2): oca2delta (deletion, cell growth assay) PMID:37787768
- rga9 (RhoGAP family GTPase-activator protein): rga9delta (deletion, cell growth assay) PMID:37787768
- pnn1: pnn1delta (deletion, cell growth assay) PMID:37787768
- nse5: nse5delta (deletion, cell growth assay) PMID:37787768
- pan3 (poly(A)-specific ribonuclease complex subunit Pan3): pan3delta (deletion, cell growth assay) PMID:37787768
- SPOM_SPBC146.02: SPBC146.02delta (deletion, cell growth assay) PMID:37787768
- SPOM_SPBC36.02C: SPBC36.02cdelta (deletion, cell growth assay) PMID:37787768
- ung1: ung1delta (deletion, cell growth assay) PMID:37787768
- sls1: sls1delta (deletion, cell growth assay) PMID:37787768
- SPOM_SPAP27G11.14C: SPAP27G11.14cdelta (deletion, cell growth assay) PMID:37787768
- pdc201: pdc201delta (deletion, cell growth assay) PMID:37787768
- atg1: atg1delta (deletion, cell growth assay) PMID:37787768
- naa30: naa30delta (deletion, cell growth assay) PMID:37787768
- dsk1: dsk1delta (deletion, cell growth assay) PMID:37787768
- top1: top1delta (deletion, cell growth assay) PMID:37787768
- cid16: cid16delta (deletion, cell growth assay) PMID:37787768
- tor1: tor1delta (deletion, cell viability assay) PMID:34984977
- pho7: pho7delta (deletion, cell growth assay) PMID:37787768
- tsc1: tsc1delta (deletion, cell growth assay) PMID:37787768
- mde2: mde2delta (deletion, cell growth assay) PMID:37787768
- psl1: psl1delta (deletion, cell growth assay) PMID:37787768
- pex7: pex7delta (deletion, cell growth assay) PMID:37787768
- slc1: slc1delta (deletion, cell growth assay) PMID:37787768
- pvg5: pvg5delta (deletion, cell growth assay) PMID:37787768
- srk1: srk1delta (deletion, cell growth assay) PMID:37787768
- lsb4: lsb4delta (deletion, cell growth assay) PMID:37787768
- SPOM_SPCPB1C11.02: SPCPB1C11.02delta (deletion, cell growth assay) PMID:37787768
- ccs1: ccs1delta (deletion, cell growth assay) PMID:37787768
- gcn5 (SAGA complex histone acetyltransferase catalytic subunit Gcn5): gcn5delta (deletion, cell growth assay) PMID:37787768
- atp15: atp15delta (deletion, cell growth assay) PMID:37787768
- pfd6: pfd6delta (deletion, cell growth assay) PMID:37787768
- rpa34: rpa34delta (deletion, cell growth assay) PMID:37787768
- rec12: rec12delta (deletion, cell growth assay) PMID:37787768
- guf1: guf1delta (deletion, cell growth assay) PMID:37787768
- SPOM_SPBC1773.13: SPBC1773.13delta (deletion, cell growth assay) PMID:37787768
- ubi5: ubi5delta (deletion, cell growth assay) PMID:37787768
- sst4: sst4delta (deletion, cell growth assay) PMID:37787768; sst4delta (deletion, cell growth assay) PMID:29856841
- ctt1: ctt1delta (deletion, cell growth assay) PMID:37787768
- gtr1: gtr1delta (deletion, cell growth assay) PMID:37787768
- SPOM_SPAC16E8.18: SPAC16E8.18delta (deletion, cell growth assay) PMID:37787768
- pfl8: pfl8delta (deletion, cell growth assay) PMID:37787768
- rps1401: rps1401delta (deletion, cell growth assay) PMID:37787768
- glm1: glm1delta (deletion, cell growth assay) PMID:37787768
- otg3: otg3delta (deletion, cell growth assay) PMID:37787768
- pma2: pma2delta (deletion, cell growth assay) PMID:37787768
- SPOM_SPAC922.04 (uncharacterized protein): SPAC922.04delta (deletion, cell growth assay) PMID:37787768
- cox12: cox12delta (deletion, cell growth assay) PMID:37787768
- SPOM_SPCP20C8.02C: SPCP20C8.02cdelta (deletion, cell growth assay) PMID:37787768
- snf5: snf5delta (deletion, cell growth assay) PMID:37787768
- meu31: meu31delta (deletion, cell growth assay) PMID:37787768
- msh6: msh6delta (deletion, cell growth assay) PMID:37787768
- SPOM_SPBC15C4.04C: SPBC15C4.04cdelta (deletion, cell growth assay) PMID:37787768
- SPOM_SPAC212.08C: SPAC212.08cdelta (deletion, cell growth assay) PMID:37787768
- meu7: meu7delta (deletion, cell growth assay) PMID:37787768
- sut1: sut1delta (deletion, cell growth assay) PMID:37787768
- ade9: ade9delta (deletion, cell growth assay) PMID:37787768
- git11: git11delta (deletion, cell growth assay) PMID:37787768
- rbd3: rbd3delta (deletion, cell growth assay) PMID:37787768
- ubi4: ubi4delta (deletion, cell growth assay) PMID:37787768
- rpl3402: rpl3402delta (deletion, cell growth assay) PMID:37787768
- inp2: inp2delta (deletion, cell growth assay) PMID:37787768
- erv29: erv29delta (deletion, cell growth assay) PMID:37787768
- agn1: agn1delta (deletion, cell growth assay) PMID:37787768
- ssb3: ssb3delta (deletion, cell growth assay) PMID:37787768
- hrk1: hrk1delta (deletion, cell growth assay) PMID:37787768
- eti1: eti1delta (deletion, cell growth assay) PMID:37787768
- SPOM_SPBC1683.04: ghf3delta (deletion, cell growth assay) PMID:37787768
- pzh1: pzh1delta (deletion, cell growth assay) PMID:37787768; pzh1delta (deletion, cell growth assay) PMID:9428701
- SPOM_SPCC1235.18 (uncharacterized protein): SPCC1235.18delta (deletion, cell growth assay) PMID:37787768
- idn1: idn1delta (deletion, cell growth assay) PMID:37787768
- rpl15: rpl15delta (deletion, cell growth assay) PMID:37787768
- clr3: clr3delta (deletion, cell growth assay) PMID:37787768
- lig4: lig4delta (deletion, cell growth assay) PMID:37787768
- SPOM_SPAPB24D3.02C: SPAPB24D3.02cdelta (deletion, cell growth assay) PMID:37787768
- rps1402: rps1402delta (deletion, cell growth assay) PMID:37787768
- adh4: adh4delta (deletion, cell growth assay) PMID:37787768
- plb5: plb5delta (deletion, cell growth assay) PMID:37787768
- get4: get4delta (deletion, cell growth assay) PMID:37787768
- nic1: nic1delta (deletion, cell growth assay) PMID:37787768
- erp5: erp5delta (deletion, cell growth assay) PMID:37787768
- rad1 (checkpoint clamp complex protein Rad1): rad1delta (deletion, cell growth assay) PMID:37787768
- irc3 (ATP-dependent DNA helicase Irc3): irc3delta (deletion, cell growth assay) PMID:37787768
- SPOM_SPAPB1A10.08: SPAPB1A10.08delta (deletion, cell growth assay) PMID:37787768
- nrm1: nrm1delta (deletion, cell growth assay) PMID:37787768
- srb11 (cyclin CycC-like Srb mediator subunit Srb11): srb11delta (deletion, cell growth assay) PMID:37787768
- kgd1: kgd1delta (deletion, cell viability assay) PMID:34984977
- mak1: mak1delta (deletion, cell growth assay) PMID:37787768
- chk1: chk1delta (deletion, cell growth assay) PMID:37787768
- cbp1: cbp1delta (deletion, cell growth assay) PMID:37787768
- ain1: ain1delta (deletion, cell growth assay) PMID:37787768
- php3: php3delta (deletion, cell growth assay) PMID:37787768
- any1: any1delta (deletion, cell growth assay) PMID:37787768
- prz1: prz1delta (deletion, cell growth assay) PMID:37787768
- hsp3105: hsp3105delta (deletion, cell growth assay) PMID:37787768
- cyp9 (cyclophilin family peptidyl-prolyl cis-trans isomerase Cyp9): cyp9delta (deletion, cell growth assay) PMID:37787768
- dfg501: dfg501delta (deletion, cell growth assay) PMID:37787768
- stm1: stm1delta (deletion, cell growth assay) PMID:37787768
- btb2: btb2delta (deletion, cell growth assay) PMID:37787768
- duf89: duf89delta (deletion, cell growth assay) PMID:37787768
- cox20: cox20delta (deletion, cell growth assay) PMID:37787768
- nfu1: nfu1delta (deletion, cell growth assay) PMID:37787768
- SPOM_SPCC1682.06: SPCC1682.06delta (deletion, cell growth assay) PMID:37787768
- rps001: rps001delta (deletion, cell growth assay) PMID:37787768
- odc1: odc1delta (deletion, cell growth assay) PMID:37787768
- rex3: rex3delta (deletion, cell growth assay) PMID:37787768
- SPOM_SPAC25A8.03C: SPAC25A8.03cdelta (deletion, cell growth assay) PMID:37787768
- bub1: bub1delta (deletion, cell growth assay) PMID:37787768
- efr3: efr3delta (deletion, cell growth assay) PMID:37787768
- hul5 (ubiquitin-protein ligase E3): hul5delta (deletion, cell growth assay) PMID:37787768
- SPOM_SPBC30D10.05C: nre1delta (deletion, cell growth assay) PMID:37787768
- ubx3: ubx3delta (deletion, cell growth assay) PMID:37787768
- dsc4: dsc4delta (deletion, cell growth assay) PMID:37787768
- rsc58: rsc58delta (deletion, cell growth assay) PMID:37787768
- fit1: fit1delta (deletion, cell growth assay) PMID:37787768
- ubp3: ubp3delta (deletion, cell growth assay) PMID:37787768
- sec73: sec73delta (deletion, cell growth assay) PMID:37787768
- sqs2: sqs2delta (deletion, cell growth assay) PMID:37787768
- naa38: naa38delta (deletion, cell growth assay) PMID:37787768
- SPOM_SPAC7D4.08: SPAC7D4.08delta (deletion, cell growth assay) PMID:37787768
- mfm1: mfm1delta (deletion, cell growth assay) PMID:37787768
- mpg2: mpg2delta (deletion, cell growth assay) PMID:37787768
- ftm1: ftm1delta (deletion, cell growth assay) PMID:37787768
- fft1: fft1delta (deletion, cell growth assay) PMID:37787768
- gms2: gms2delta (deletion, cell growth assay) PMID:37787768
- SPOM_SPAC18B11.11: SPAC18B11.11delta (deletion, cell growth assay) PMID:37787768
- SPOM_SPCC306.07C: SPCC306.07cdelta (deletion, cell growth assay) PMID:37787768
- rbd1: rbd1delta (deletion, cell growth assay) PMID:37787768
- adg2: adg2delta (deletion, cell growth assay) PMID:37787768
- arg11 (N-acetyl-gamma-glutamyl-phosphate reductase/acetylglutamate kinase): arg11delta (deletion, cell growth assay) PMID:37787768
- SPOM_SPCC777.17C: SPCC777.17cdelta (deletion, cell growth assay) PMID:37787768
- gdt2: gdt2delta (deletion, cell growth assay) PMID:37787768
- cyc3: cyc3delta (deletion, cell growth assay) PMID:37787768
- avt5 (vacuolar amino acid transmembrane transporter Avt5): avt5delta (deletion, cell growth assay) PMID:37787768; avt5delta (deletion, cell growth assay) PMID:20699567
- rps1002: rps1002delta (deletion, cell growth assay) PMID:37787768
- dre4 (splicing-associated factor Dre4): dre4delta (deletion, cell growth assay) PMID:37787768
- dph4: dph4delta (deletion, cell growth assay) PMID:37787768
- for3: for3delta (deletion, cell growth assay) PMID:37787768
- yfh7: yfh7delta (deletion, cell growth assay) PMID:37787768
- SPOM_SPBC18H10.18C: SPBC18H10.18cdelta (deletion, cell growth assay) PMID:37787768
- ely5: ely5delta (deletion, cell growth assay) PMID:37787768
- pvg1: pvg1delta (deletion, cell growth assay) PMID:37787768
- clp1: clp1delta (deletion, cell growth assay) PMID:37787768
- htr12: htr12delta (deletion, cell growth assay) PMID:37787768
- pds5: pds5delta (deletion, cell growth assay) PMID:37787768
- ebp1: ebp1delta (deletion, cell growth assay) PMID:37787768
- mug94: mug94delta (deletion, cell growth assay) PMID:37787768
- SPOM_SPCC24B10.20 (dehydrogenase): SPCC24B10.20delta (deletion, cell growth assay) PMID:37787768
- pal2: pal2delta (deletion, cell growth assay) PMID:37787768
- sod1: sod1delta (deletion, cell growth assay) PMID:37787768
- pin1 (peptidyl-prolyl cis-trans isomerase Pin1): pin1delta (deletion, cell growth assay) PMID:37787768
- eif21: eif21delta (deletion, cell growth assay) PMID:37787768
- sst2: sst2delta (deletion, cell growth assay) PMID:37787768
- rps2202: rps2202delta (deletion, cell growth assay) PMID:37787768
- rps1701: rps1701delta (deletion, cell growth assay) PMID:37787768
- rpl4301: rpl4301delta (deletion, cell growth assay) PMID:37787768
- rps402 (40S ribosomal protein eS4): rps402delta (deletion, cell growth assay) PMID:37787768
- cyc2: cyc2delta (deletion, cell growth assay) PMID:37787768
- vps901: vps901delta (deletion, cell growth assay) PMID:37787768
- sul2: sul2delta (deletion, cell growth assay) PMID:37787768
- SPOM_SPBC337.11: SPBC337.11delta (deletion, cell growth assay) PMID:37787768
- SPOM_SPAC1782.02C: SPAC1782.02cdelta (deletion, cell growth assay) PMID:37787768
- SPOM_SPAC4F10.16C: SPAC4F10.16cdelta (deletion, cell growth assay) PMID:37787768
- mpd1 (thioredoxin family protein): mpd1delta (deletion, cell growth assay) PMID:37787768
- yih1: yih1delta (deletion, cell growth assay) PMID:37787768
- pom152: pom152delta (deletion, cell growth assay) PMID:37787768
- SPOM_SPCC1322.09: SPCC1322.09delta (deletion, cell growth assay) PMID:37787768
- ctr6 (Cu transporter Ctr6): ctr6delta (deletion, cell growth assay) PMID:37787768
- amf1: amf1delta (deletion, cell growth assay) PMID:37787768
- SPOM_SPBPJ4664.05: aig1delta (deletion, cell growth assay) PMID:37787768
- rqc1: rqc1delta (deletion, cell growth assay) PMID:37787768
- est1: est1delta (deletion, cell growth assay) PMID:37787768
- saf5: saf5delta (deletion, cell growth assay) PMID:37787768
- SPOM_SPAC630.06C: sni445delta (deletion, cell growth assay) PMID:37787768
- mug62 (acetyl-CoA biosynthesis protein): mug62delta (deletion, cell growth assay) PMID:37787768
- ucp12: ucp12delta (deletion, cell growth assay) PMID:37787768
- smp1: smp1delta (deletion, cell growth assay) PMID:37787768
- mso1: mso1delta (deletion, cell growth assay) PMID:37787768
- spn4: spn4delta (deletion, cell growth assay) PMID:37787768
- hus1: hus1delta (deletion, cell growth assay) PMID:37787768
- nat10: nat10delta (deletion, cell growth assay) PMID:37787768
- rex1: rex1delta (deletion, cell growth assay) PMID:37787768
- rpl501: rpl501delta (deletion, cell growth assay) PMID:37787768
- rga2: rga2delta (deletion, cell growth assay) PMID:37787768
- sdh3: sdh3delta (deletion, cell growth assay) PMID:37787768
- rga10: rga10delta (deletion, cell growth assay) PMID:37787768
- pgp1: pgp1delta (deletion, cell growth assay) PMID:37787768
- rps1501: rps1501delta (deletion, cell growth assay) PMID:37787768
- rfp2: rfp2delta (deletion, cell growth assay) PMID:37787768
- sck2: sck2delta (deletion, cell growth assay) PMID:37787768
- rps2802: rps2802delta (deletion, cell growth assay) PMID:37787768
- hri2: hri2delta (deletion, cell growth assay) PMID:37787768
- SPOM_SPBC3B8.06: SPBC3B8.06delta (deletion, cell growth assay) PMID:37787768
- SPOM_SPAC4A8.14: SPAC4A8.14delta (deletion, cell growth assay) PMID:37787768
- arf6: arf6delta (deletion, cell growth assay) PMID:37787768
- atp2: atp2delta (deletion, cell growth assay) PMID:37787768
- fra3: fra3delta (deletion, cell growth assay) PMID:37787768
- eaf1: eaf1delta (deletion, cell growth assay) PMID:37787768
- osr1: osr1delta (deletion, cell growth assay) PMID:37787768
- pth3: pth3delta (deletion, cell growth assay) PMID:37787768
- loc1: loc1delta (deletion, cell growth assay) PMID:37787768
- cip2: cip2delta (deletion, cell growth assay) PMID:37787768
- gtp1: gtp1delta (deletion, cell growth assay) PMID:37787768
- SPOM_SPCC18.17C: hsm3delta (deletion, cell growth assay) PMID:37787768
- SPOM_SPBC1289.14: SPBC1289.14delta (deletion, cell growth assay) PMID:37787768
- icp55: icp55delta (deletion, cell growth assay) PMID:37787768
- vcx1 (CaCA proton/calcium exchanger): vcx1delta (deletion, cell growth assay) PMID:37787768
- SPOM_SPCC417.12: SPCC417.12delta (deletion, cell growth assay) PMID:37787768
- pso2: pso2delta (deletion, cell growth assay) PMID:37787768
- mus7: mus7delta (deletion, cell growth assay) PMID:37787768
- rho4: rho4delta (deletion, cell growth assay) PMID:37787768
- sec74: sec74delta (deletion, cell growth assay) PMID:37787768
- SPOM_SPAC22H10.08: SPAC22H10.08delta (deletion, cell growth assay) PMID:37787768
- gid10: gid10delta (deletion, cell growth assay) PMID:37787768
- dad1: dad1delta (deletion, cell growth assay) PMID:37787768
- duc2 (protein duc2): duc2delta (deletion, cell growth assay) PMID:37787768
- loz1: loz1delta (deletion, cell growth assay) PMID:37787768
- rox3: rox3delta (deletion, cell growth assay) PMID:37787768
- nat2: nat2delta (deletion, cell growth assay) PMID:37787768
- SPOM_SPAC29B12.13: SPAC29B12.13delta (deletion, cell growth assay) PMID:37787768
- knh4: knh4delta (deletion, cell growth assay) PMID:37787768
- SPOM_SPAC23C11.06C (hydrolase): SPAC23C11.06cdelta (deletion, cell growth assay) PMID:37787768
- SPOM_SPBC16H5.08C: SPBC16H5.08cdelta (deletion, cell growth assay) PMID:37787768
- mga2: mga2delta (deletion, cell growth assay) PMID:37787768
- dbp3: dbp3delta (deletion, cell growth assay) PMID:37787768
- sgf11: sgf11delta (deletion, cell growth assay) PMID:37787768
- ath1: ath1delta (deletion, cell growth assay) PMID:37787768
- mhf1: mhf1delta (deletion, cell growth assay) PMID:37787768
- alg5: alg5delta (deletion, cell growth assay) PMID:37787768
- stc1: stc1delta (deletion, cell growth assay) PMID:37787768
- pho2: pho2delta (deletion, cell growth assay) PMID:37787768
- apl1: apl1delta (deletion, cell growth assay) PMID:37787768
- mug115: mug115delta (deletion, cell growth assay) PMID:37787768
- hac1 (2-hydroxyacyl-CoA lyase Hac1): hac1delta (deletion, cell growth assay) PMID:37787768
- hht1: hht1delta (deletion, cell growth assay) PMID:37787768
- mkh1: mkh1delta (deletion, cell growth assay) PMID:37787768
- coa6: coa6delta (deletion, cell growth assay) PMID:37787768
- elp3: elp3delta (deletion, cell viability assay) PMID:34984977
- SPOM_SPAC23H3.12C: SPAC23H3.12cdelta (deletion, cell growth assay) PMID:37787768
- adn2: adn2delta (deletion, cell growth assay) PMID:37787768
- tae1: tae1delta (deletion, cell growth assay) PMID:37787768
- spd2: spd2delta (deletion, cell growth assay) PMID:37787768
- meu6: meu6delta (deletion, cell growth assay) PMID:37787768
- psr1: psr1delta (deletion, cell growth assay) PMID:37787768
- rmt2 (N-methyltransferase): rmt2delta (deletion, cell growth assay) PMID:37787768
- but2: but2delta (deletion, cell growth assay) PMID:37787768
- emc6: emc6delta (deletion, cell growth assay) PMID:37787768
- yip11 (SMN complex subunit Yip11/Gem2): yip11delta (deletion, cell growth assay) PMID:37787768
- eap1 (eIF4E-associated protein Eap1): eap1delta (deletion, cell growth assay) PMID:37787768
- etf1: etf1delta (deletion, cell growth assay) PMID:37787768
- ear1: ear1delta (deletion, cell growth assay) PMID:37787768
- pom2: pom2delta (deletion, cell growth assay) PMID:37787768
- SPOM_SPBC887.08: SPBC887.08delta (deletion, cell growth assay) PMID:37787768
- caf1 (CCR4-NOT core DEDD family RNase subunit Caf1): caf1delta (deletion, cell growth assay) PMID:37787768
- oxr1: oxr1delta (deletion, cell growth assay) PMID:37787768
- ker1: ker1delta (deletion, cell growth assay) PMID:37787768
- blt1: blt1delta (deletion, cell growth assay) PMID:37787768
- ape2: ape2delta (deletion, cell growth assay) PMID:37787768
- sym1: sym1delta (deletion, cell growth assay) PMID:37787768
- SPOM_SPBC16A3.12C: SPBC16A3.12cdelta (deletion, cell growth assay) PMID:37787768
- SPOM_SPCC1620.12C: SPCC1620.12cdelta (deletion, cell growth assay) PMID:37787768
- rti1: rti1delta (deletion, cell growth assay) PMID:37787768
- SPOM_SPCC1919.07: SPCC1919.07delta (deletion, cell growth assay) PMID:37787768
- fml2: fml2delta (deletion, cell growth assay) PMID:37787768
- SPOM_SPBC557.02C: SPBC557.02cdelta (deletion, cell growth assay) PMID:37787768
- nop52: nop52delta (deletion, cell growth assay) PMID:37787768
- cue1: cue1delta (deletion, cell growth assay) PMID:37787768
- tpp1: tpp1delta (deletion, cell growth assay) PMID:37787768
- plb1: plb1delta (deletion, cell growth assay) PMID:37787768
- SPOM_SPAC977.06: SPAC977.06delta (deletion, cell growth assay) PMID:37787768
- mug109: mug109delta (deletion, cell growth assay) PMID:37787768
- met16: met16delta (deletion, cell growth assay) PMID:37787768
- tif310: tif310delta (deletion, cell growth assay) PMID:34984977
- alg8: alg8delta (deletion, cell growth assay) PMID:37787768
- ski2: ski2delta (deletion, cell growth assay) PMID:37787768
- lon1: lon1delta (deletion, cell growth assay) PMID:37787768
- shd1: shd1delta (deletion, cell viability assay) PMID:34984977
- mic26: mic26delta (deletion, cell growth assay) PMID:37787768
- pxd1: pxd1delta (deletion, cell growth assay) PMID:37787768
- pfd3 (prefoldin subunit Pfd3): pfd3delta (deletion, cell growth assay) PMID:37787768
- slt1: slt1delta (deletion, cell growth assay) PMID:37787768
- shy1: shy1delta (deletion, cell growth assay) PMID:37787768
- chp2: chp2delta (deletion, cell growth assay) PMID:37787768
- ubr11: ubr11delta (deletion, cell growth assay) PMID:37787768
- ynd1: ynd1delta (deletion, cell growth assay) PMID:37787768
- ubp9: ubp9delta (deletion, cell growth assay) PMID:37787768
- SPOM_SPBP23A10.11C (circularly permuted 1,3-beta-glucanase): SPBP23A10.11cdelta (deletion, cell growth assay) PMID:37787768
- tif308: tif308delta (deletion, cell viability assay) PMID:34984977
- gpc1: gpc1delta (deletion, cell growth assay) PMID:37787768
- set5: set5delta (deletion, cell growth assay) PMID:37787768
- SPOM_SPBC8D2.16C (uncharacterized protein): SPBC8D2.16cdelta (deletion, cell growth assay) PMID:37787768
- nth1: nth1delta (deletion, cell growth assay) PMID:37787768
- slx9: slx9delta (deletion, cell growth assay) PMID:37787768
- SPOM_SPCC1494.08C: SPCC1494.08cdelta (deletion, cell growth assay) PMID:37787768
- mug72 (oxidoreductase): mug72delta (deletion, cell growth assay) PMID:37787768
- par1: par1delta (deletion, cell viability assay) PMID:34984977
- cdb4: cdb4delta (deletion, cell growth assay) PMID:37787768
- sdd3: sdd3delta (deletion, cell growth assay) PMID:37787768
- rps1702: rps1702delta (deletion, cell growth assay) PMID:37787768
- tsr401: tsr401delta (deletion, cell growth assay) PMID:37787768
- rpa12: rpa12delta (deletion, cell growth assay) PMID:37787768
- rpl2702: rpl2702delta (deletion, cell growth assay) PMID:37787768
- cph1: cph1delta (deletion, cell growth assay) PMID:37787768
- eaf7: eaf7delta (deletion, cell growth assay) PMID:37787768
- npc2: npc2delta (deletion, cell growth assay) PMID:37787768
- pub1: pub1delta (deletion, cell growth assay) PMID:37787768
- utp502: utp502delta (deletion, cell growth assay) PMID:37787768
- pxr1: pxr1delta (deletion, cell growth assay) PMID:37787768
- pbi2: pbi2delta (deletion, cell growth assay) PMID:37787768
- gmh3: gmh3delta (deletion, cell growth assay) PMID:37787768
- plc1: plc1delta (deletion, cell growth assay) PMID:37787768
- dtd1: dtd1delta (deletion, cell growth assay) PMID:37787768
- rum1: rum1delta (deletion, cell growth assay) PMID:37787768
- rmr1: rmr1delta (deletion, cell growth assay) PMID:37787768
- SPOM_SPBC32F12.12C: SPBC32F12.12cdelta (deletion, cell growth assay) PMID:37787768
- alg9: alg9delta (deletion, cell growth assay) PMID:37787768
- nep2: nep2delta (deletion, cell growth assay) PMID:37787768
- mmp2: mmp2delta (deletion, cell growth assay) PMID:37787768
- cid11: cid11delta (deletion, cell growth assay) PMID:37787768
- vps24: vps24delta (deletion, cell growth assay) PMID:37787768
- erg28 (Erg28 protein): erg28delta (deletion, cell growth assay) PMID:37787768
- cys12: cys12delta (deletion, cell growth assay) PMID:37787768
- SPOM_SPBC1778.07: SPBC1778.07delta (deletion, cell growth assay) PMID:37787768
- ect1: ect1delta (deletion, cell growth assay) PMID:37787768
- dph5: dph5delta (deletion, cell growth assay) PMID:37787768
- trs130: trs130delta (deletion, cell growth assay) PMID:37787768
- cwf14: cwf14delta (deletion, cell growth assay) PMID:37787768
- spd1: spd1delta (deletion, cell growth assay) PMID:37787768
- pof9: pof9delta (deletion, cell growth assay) PMID:37787768
- SPOM_SPBC9B6.11C: SPBC9B6.11cdelta (deletion, cell growth assay) PMID:37787768
- abc3: abc3delta (deletion, cell growth assay) PMID:37787768
- pac2: pac2delta (deletion, cell growth assay) PMID:37787768
- bst1: bst1delta (deletion, cell growth assay) PMID:37787768
- etf2: etf2delta (deletion, cell growth assay) PMID:37787768
- SPOM_SPBC1271.10C: SPBC1271.10cdelta (deletion, cell growth assay) PMID:37787768
- ips1: ips1delta (deletion, cell growth assay) PMID:37787768
- SPOM_SPBC21B10.15: SPBC21B10.15delta (deletion, cell growth assay) PMID:37787768
- ldb1 (LIM domain binding protein): ldb1delta (deletion, cell growth assay) PMID:37787768
- SPOM_SPCP31B10.02: SPCP31B10.02delta (deletion, cell growth assay) PMID:37787768
- hen1: hen1delta (deletion, cell growth assay) PMID:37787768

Phenotype: resistance to lithium
An increased chemical resistance phenotype observed in the vegetative growth phase of the life cycle in which cells grow in the presence of a higher concentration of lithium ions than normal.
Identifier: FYPO:0001583
Synonyms: resistance to lithium during vegetative growth; resistance to lithium ion; resistance to lithium ions; resistant to lithium
Parent terms: is a increased resistance to chemical during vegetative growth
